TG(18:2(9Z,12Z)/22:6(4Z,7Z,10Z,13Z,16Z,19Z)/20:2n6)
Homo sapiens, Harmonizome dataset HMDB Metabolites of Enzymes

Link: http://www.hmdb.ca/metabolites/HMDB52818
Set type: metabolite
Association: protein-metabolite associations by manual literature curation
Measurement: association by literature curation

Genes (34):
MOGAT3, LPL, SLC27A1, CPT1B, LIPE, APOE, PNPLA3, APOA5, LIPA, PNLIPRP1, DGAT2, MTTP, LIPC, CETP, P4HB, DGAT1, CD36, PNLIPRP2, PNPLA4, APOA1, CES1, APOC3, PNLIP, MOGAT2, CPT1A,
MGLL, CPT2, CEL, MOGAT1, LIPF, APOA4, PLB1, APOB, LIPG
